# monoatomic cation transmembrane transport

Organism: Macaca mulatta
Source: Gene Ontology annotations
Aspect: biological process
Further genes annotated only to more specific terms: 482
Evidence codes: IBA biological aspect of ancestor; IEA electronic annotation

The process in which a monoatomic cation is transported across a membrane. Monatomic cations (also called simple cations) are positively charged ions consisting of exactly one atom.

Genes annotated directly (4):
- CNGA1 (cyclic nucleotide gated channel subunit alpha 1): involved in, IBA; IEA
- CNGA3 (cyclic nucleotide gated channel subunit alpha 3): involved in, IBA; IEA
- CNGA4 (cyclic nucleotide gated channel subunit alpha 4): involved in, IEA; IBA
- TRPM1 (transient receptor potential cation channel subfamily M member 1): involved in, IBA; IEA

Genes annotated directly: involved in, IEA (74):
CACNA1H CALHM2 PKD2L1 P2RX2 P2RX6 KCNJ5 SLC41A2 SLC41A3 GRIN1 TMEM63B KCNJ4 KCNJ8 CALHM1 ATP7B P2RX3 KCNJ10 ANO6 ATP13A5 TPCN1 SLC30A6 CALHM3 SCN4A SCN8A SLC30A5 ATP13A4
KCNN2 TMEM38A KCNH3 CATSPER1 CALHM5 KCNJ2 SCN2A CACNA1I CATSPER2 KCNN3 KCNJ16 PIEZO2 ATP13A2 SLC30A9 SLC30A7 TRPV3 MCOLN1 GRIN2C CACNA1G TMEM63C TMEM38B ATP13A3 P2RX5 PIEZO1 P2RX7
NALCN GRIN2A TMEM63A CALHM4 KCNJ9 KCNJ14 P2RX4 KCNJ12 SLC41A1 CATSPER4 SCN9A SLC47A1 PKD1L3 P2RX1 ANO10 SCN1A SCN3A GRIN2D KCNN1 MCOLN3 GRIN2B KCNJ3 MCOLN2 SLC29A4

Genes annotated directly: involved in, IBA (8):
- TRPM7 (transient receptor potential cation channel subfamily M member 7)
- TRPM5 (transient receptor potential cation channel subfamily M member 5)
- TRPM6 (transient receptor potential cation channel subfamily M member 6)
- CNGB3 (cyclic nucleotide gated channel subunit beta 3)
- TRPM3 (transient receptor potential cation channel subfamily M member 3)
- ZNF319 (zinc finger protein 319)
- TRPM4 (transient receptor potential cation channel subfamily M member 4)
- CNGA2 (cyclic nucleotide gated channel subunit alpha 2)

Identifier: GO:0098655
Parent terms: is a monoatomic cation transport; is a monoatomic ion transmembrane transport
Child terms with annotated genes: cobalt ion transport (2); mercury ion transport (1); iron ion transmembrane transport (13); copper ion transmembrane transport (4); nickel cation transmembrane transport (1); sodium ion transmembrane transport (122); cadmium ion transmembrane transport (4); calcium ion transmembrane transport (173); manganese ion transmembrane transport (8); zinc ion transmembrane transport (28); potassium ion transmembrane transport (150); proton transmembrane transport (125); silver ion transmembrane transport (1); magnesium ion transmembrane transport (17)
